Compound: Brivanib
Species: Homo sapiens
Database: DSigDB
Evidence: Therapeutic Target Database

Inhibitor (5):
CYP3A4 FGFR1 FLT1 KCNH2 KDR

Drug s (2):
FLT1, FGFR1
